Organism: Homo sapiens
Source: Enrichr library Rummagene transcription factors
Set type: gene sets mined from supplementary tables of open-access papers
Resource: https://rummagene.com/

Genes (51):
- ACOT11 (acyl-CoA thioesterase 11)
- ADCY3 (adenylate cyclase 3)
- ANK1 (ankyrin 1)
- BCAT1 (branched chain amino acid transaminase 1)
- BCL11B (BCL11 transcription factor B)
- CCNO (cyclin O)
- COL7A1 (collagen type VII alpha 1 chain)
- CYP2W1 (cytochrome P450 family 2 subfamily W member 1)
- CYRIB (CYFIP related Rac1 interactor B)
- DDR1 (discoidin domain receptor tyrosine kinase 1)
- DNAJC6 (DnaJ heat shock protein family (Hsp40) member C6)
- ENPP2 (ectonucleotide pyrophosphatase/phosphodiesterase 2)
- EPPK1 (epiplakin 1)
- FGF11 (fibroblast growth factor 11)
- FOXF1 (forkhead box F1)
- FOXP4 (forkhead box P4)
- FZD7 (frizzled class receptor 7)
- HIC1 (HIC ZBTB transcriptional repressor 1)
- HMX2 (H6 family homeobox 2)
- HNF1B (HNF1 homeobox B)
- HORMAD1 (HORMA domain containing 1)
- HOXA6 (homeobox A6)
- IGF1R (insulin like growth factor 1 receptor)
- IGFBP3 (insulin like growth factor binding protein 3)
- JAK3 (Janus kinase 3)
- KLF6 (KLF transcription factor 6)
- MAD1L1 (mitotic arrest deficient 1 like 1)
- MATK (megakaryocyte-associated tyrosine kinase)
- MBP (myelin basic protein)
- NCOR2 (nuclear receptor corepressor 2)
- NSD1 (nuclear receptor binding SET domain protein 1)
- PAX6 (paired box 6)
- PITX2 (paired like homeodomain 2)
- POR (cytochrome p450 oxidoreductase)
- PPP1R18 (protein phosphatase 1 regulatory subunit 18)
- PTCHD4 (patched domain containing 4)
- PTPRO (protein tyrosine phosphatase receptor type O)
- PYCARD (PYD and CARD domain containing)
- RIN2 (Ras and Rab interactor 2)
- RNF141 (ring finger protein 141)
- SLC16A11 (solute carrier family 16 member 11)
- SORBS2 (sorbin and SH3 domain containing 2)
- TAF4 (TATA-box binding protein associated factor 4)
- TBX2 (T-box transcription factor 2)
- TNFRSF10A (TNF receptor superfamily member 10a)
- TNFRSF10B (TNF receptor superfamily member 10b)
- TNFRSF10C (TNF receptor superfamily member 10c)
- TNFRSF10D (TNF receptor superfamily member 10d)
- TOX (thymocyte selection associated high mobility group box)
- TRH (thyrotropin releasing hormone)
- TXNIP (thioredoxin interacting protein)

Set: PMC9585724-12916 2022 2610 MOESM2 ESM.xlsx-ST12 - MediationRatioStromalSCT-Unnamed 5 KLF6
Study: PMC9585724
